# fungal-type cell wall biogenesis

Organism: Aspergillus nidulans FGSC A4
Source: Gene Ontology annotations
Aspect: biological process
Evidence codes: IBA biological aspect of ancestor; IEA electronic annotation; IMP mutant phenotype

A cellular process that results in the biosynthesis of constituent macromolecules, assembly, and arrangement of constituent parts of a fungal-type cell wall. The fungal-type cell wall contains beta-glucan and may contain chitin.

Genes annotated directly (5):
- ags1 (alpha-1,3-glucan synthase agsB): involved in, IBA; IEA
- ags2 (alpha-1,3-glucan synthase agsA): involved in, IBA; IEA
- ANIA_03112 (protein ugmA): acts upstream of or within, IMP PMID:18935967
- cwh41 (mannosyl-oligosaccharide glucosidase): involved in, IEA
- pkcA (protein kinase C pkcA): involved in, IEA

Genes annotated directly: involved in, IBA (4):
ANIA_00393, ANIA_03049, ANIA_08421, ANIA_10345

Further genes annotated to more specific terms (18):
- ANIA_03729 (1,3-beta-D-glucan synthase)
- ANIA_08846 (SMI1/KNR4 family protein)
- ANIA_03730 (1,3-beta-glucanosyltransferase gelC)
- ANIA_07511 (1,3-beta-glucanosyltransferase gelE)
- gel1 (1,3-beta-glucanosyltransferase gel1)
- ANIA_08947 (protein exgE)
- ANIA_04248 (EI24 domain-containing protein)
- ANIA_01332 (protein exgA)
- ANIA_04636 (EI24 domain-containing protein)
- ANIA_02706 (putative cytochrome CYP56B1)
- acnA
- ANIA_00673 (actin-related protein 2)
- exg1 (glucan 1,3-beta-glucosidase exgC)
- gel2 (1,3-beta-glucanosyltransferase gel2)
- ANIA_02707 (uncharacterized protein)
- ANIA_05656 (MFS transporter)
- exgB
- ANIA_11152 (glycoside hydrolase family 72 protein)

Identifier: GO:0009272
Parent terms: is a cell wall biogenesis; is a fungal-type cell wall organization or biogenesis
Child terms with annotated genes: fungal-type cell wall polysaccharide biosynthetic process (10); ascospore wall biogenesis (7); fungal-type cell wall beta-glucan metabolic process (11); fungal-type cell wall assembly (7)
